myosin II binding
Danio rerio, Gene Ontology annotations

Binding to a class II myosin, any member of the class of 'conventional' double-headed myosins that includes muscle myosin.

Identifier: GO:0045159
Parent terms: is a myosin binding
Aspect: molecular function
Evidence codes: IBA biological aspect of ancestor

Genes annotated directly: enables, IBA (4):
stxbp5l, stxbp5a, llgl1, llgl2
